CTD Gene-Chemical Interactions
Organism: Homo sapiens
Source: Harmonizome
Chemical-gene interactions curated from literature

hexyl 2,5-dichlorophenylphosphoroamidate: ALB, BCHE
Indoles: CYP1B1, ESR1, ESR2, RB1
  Any compound containing an indole skeleton. (Chemical Entities of Biological Interest Ontology, CHEBI_24828)
Sodium Acetate: APOB
  An organic sodium salt that has formula C2H3NaO2. (Chemical Entities of Biological Interest Ontology, CHEBI_32954)
Avosentan: FSHB, LHB
balsalazide: MPO
  A monohydroxybenzoic acid consisting of 5-aminosalicylic acid (mesalazine) linked to 4-aminobenzoyl-beta-alanine via an azo bond. (Chemical Entities of Biological Interest Ontology, CHEBI_267413)
NSC 401077: DNMT1
6 beta-hydroxytestosterone: CYP3A4
  A 17beta-hydroxy steroid that is testosterone bearing an additional hydroxy substituent at the 6beta-position. (Chemical Entities of Biological Interest Ontology, CHEBI_34477)
mestanolone: SLC22A2
BEP protocol: FSHB, GSTP1, JUN, LHB
zomepirac glucuronide: ALB, CSN1S1, DPP4
kavain: ABCB1
Flupenthixol: ABCB1, DRD1, PTGS1, PTGS2
Linuron: AHR, AR, CYP1A1, KLK3, NR1I2, SRD5A2
  A member of the class of ureas that is N-methyl urea substituted by a methoxy group at position 1 and a 3,4-dichlorophenyl group at position 3. (Chemical Entities of Biological Interest Ontology, CHEBI_6482)
methylene bromide: GSTT1
Floxacillin: ABCB11, CRP, HLA-B
oxazepam glucuronide: UGT1A9, UGT2B15, UGT2B7
darbufelone: CASP3, CASP8, CDKN1B
Selenocysteine: ALAD, CXCL8, FOS, RELA
  An alpha-amino acid that consists of alanine where one of the methyl hydrogens is substituted with a seleno group. (Chemical Entities of Biological Interest Ontology, CHEBI_9093)
rilmenidine: ADRA2A
CMF protocol: PROC, PROS1
Dimethylphenylpiperazinium Iodide: CHRNA2, CHRNA3, CHRNA4, CHRNA7, CHRNB2, CHRNB4
diethyl fumarate: CASP3, PARP1, SPTAN1
cobalt(II) acetate: HIF1A
XELOX: DPYD
Catechols: CYP1A2
  Any compound containing an o-diphenol component. (Chemical Entities of Biological Interest Ontology, CHEBI_33566)
Xanthones: FOS, IRAK1, JUN, MAPK1, MAPK3, NOS2
  Any member of the class of xanthenes based on a xanthone skeleton. (Chemical Entities of Biological Interest Ontology, CHEBI_51149)
dexamethasone oxetanone: NR3C1
xaliproden: ACHE
  A tetrahydropyridine that has formula C24H22F3N. (Chemical Entities of Biological Interest Ontology, CHEBI_48520)
valspodar: ABCB1, RELA
CGS 12066B: HTR1B
